Organism: Homo sapiens
Source: Harmonizome dataset GO Molecular Function Annotations
Set type: molecular function
Association: gene-molecular function associations from curated gene annotations
Measurement: association by literature curation

Genes (10):
- GNA13 (G protein subunit alpha 13)
- JAK2 (Janus kinase 2)
- EDNRB (endothelin receptor type B)
- AGT (angiotensinogen)
- ARAP1 (ArfGAP with RhoGAP domain, ankyrin repeat and PH domain 1)
- ARRB2 (arrestin beta 2)
- TYK2 (tyrosine kinase 2)
- GNG3 (G protein subunit gamma 3)
- BDKRB2 (bradykinin receptor B2)
- GNB1 (G protein subunit beta 1)

Gene set: type 1 angiotensin receptor binding
Interacting selectively and non-covalently with a type 1 angiotensin receptor. (Gene Ontology, GO_0031702)
Link: http://amigo.geneontology.org/amigo/term/GO:0031702
